Organism: Caenorhabditis elegans
Source: WormCat

Genes (14):
jmjd-2, jmjd-3.1, jmjd-4, jmjd-5, jmjd-1.1, jhdm-1, amx-1, jmjc-1, rbr-2, jmjd-3.3, lsd-1, spr-5, jmjd-3.2, jmjd-1.2

Category: Transcription: chromatin modification: demethylase
